ZNF24 (zinc finger protein 24)
Homo sapiens, ChEA3 tissue library, cervix

Content: genes co-expressed with the factor in samples of this tissue

Co-expressed genes (300):
TMEM167A, PPWD1, CCDC82, KIAA1586, ATG12, MRPL50, AP1AR, TMED5, PEX2, ZBED11, ZNF33A, ARL5B, DNAJB14, RO60, FGFR1OP2, ZUP1, POLI, PGGT1B, NEMF, SIKE1, ZMYM5, UFM1, KLHL9, UBA3, PIGF,
GPBP1, TRAPPC13, TBC1D23, GNPDA2, FOXN2, HAUS3, SDE2, CRBN, UBE2W, RBMXL1, CHCHD7, KLHL28, PPIL4, SELENOF, RSBN1L, CBR4, AHI1, UTP23, LIN7C, ODR4, VPS36, TSNAX, USP33, FRG1, ZFYVE16,
SDHAF4, STK38L, NCK1, LYSMD3, BCLAF1, ZNF260, ZNF121, CWF19L2, TRMT13, WBP4, IFT25, RPGRIP1L, PPIG, ANKRD49, IRAK4, ZNF644, GOLT1B, ZNF738, USP16, SACM1L, MSANTD4, MOSPD2, POLK, MAP3K2, LACC1,
RBM17, PTS, TRMT10C, RANBP6, DCUN1D1, WASHC4, ZNF281, JRKL, CEP85L, FDXACB1, FBXL5, ERGIC2, ZNF654, TXNDC9, PIBF1, MALT1, SPAST, PSMA1, SMC5, STX7, SAXO6, LEPROT, ATF2, TOPORS, PRPF40A,
ORMDL1, ZNF138, SMIM30, KRABD5, FAM133B, SFT2D1, FCHO2, NHLRC3, ARSK, CHURC1, COMMD3, TMEM167B, DZIP3, MIER1, SENP7, IFT88, MRPL33, SMU1, IER3IP1, CAPZA2, CCNH, AZI2, RGS17, NKAPD1, METTL14,
ZNF708, SOCS6, MED7, HNRNPDL, CWC22, ABHD13, VCPIP1, USP15, FERRY3, TTLL7, ARL5A, TDG, PTAR1, ANKRD10, USPL1, MFSD8, AP1S2, POGLUT1, C9orf72, TM2D1, ZNF678, ATG4C, PNRC2, SRP19, ERBIN,
RESF1, DCP2, ACAP2, SF3B1, DCPH1, FSD1L, MYL12A, SRP9, ZFAND1, RLF, MED21, TMEM50B, SAMD8, TMX3, TBC1D15, UFSP2, RNPC3, TENT2, FAR1, ARID4B, KRR1, APC, CRNKL1, ADAM17, NECAP1,
ZNF680, TMEM60, ZGRF1, FANCL, KRAS, XRN1, TANK, PHF6, ARL14EP, ZNG1B, EXOSC9, ZMYM2, UBXN2B, SSBP1, C1GALT1C1, CCDC191, SS18, SHOC2, ZNF189, ZBTB1, RCHY1, TPP2, OSTC, STX12, ZBTB33,
CEP135, FRG1DP, EXOC8, PNISR, TMEM218, PURA, EXOC1, MTX3, TPR, CCDC186, USP45, SNX13, RAP2C, MGAT4A, DPH3, MYSM1, KIF3A, STXBP3, SLC37A3, ZC3H11A, STK17B, FASTKD1, TBK1, TMEM220, BOD1L1,
LTN1, RWDD3, TUT7, PURB, ZNF555, ANAPC4, XRN2, RP11-213G2.3, CLK1, LSM8, PPP1R12A, ESCO1, EXOSC8, LNPK, EML4, BCL2, ARLN, TMEM126B, ZNF277, APPL1, RPE, TMEM17, SFT2D3, MTRES1, TRIM13,
NPL, PDE4B, CEP290, DUSP6, RNF13, MPHOSPH8, MTRF1, NAA16, COMMD2, GPCPD1, ANKRD26, VPS29, RASA2, ZNF326, TMEM38B, RIOK2, FAM76B, LMBRD1, FSAF1, ARL13B, NKIRAS1, NBN, HACD4, PRP4K, TMEM170A,
POLR1F, STARD3NL, DNAJB9, GZF1, TAX1BP1, MORC3, FAM114A2, EOGT, PIKFYVE, ZRANB2, UPF2, CLDND1, ZNF706, ZNF449, LIG4, TLE4, THOC1, CMTM6, BIVM, MED28, SNX4, MSL3, CDKL3, HIKESHI, FRG1GP
